MANBAL
Homo sapiens, miEAA, miRTarBase mature

microRNAs (20):
hsa-let-7a-2-3p, hsa-let-7g-3p, hsa-miR-124-3p, hsa-miR-142-3p, hsa-miR-218-5p, hsa-miR-3157-5p, hsa-miR-3927-3p, hsa-miR-4650-3p, hsa-miR-4691-3p, hsa-miR-501-3p, hsa-miR-502-3p, hsa-miR-548an, hsa-miR-548ao-5p, hsa-miR-548ax, hsa-miR-552-3p, hsa-miR-5582-5p, hsa-miR-605-5p, hsa-miR-615-3p, hsa-miR-6831-5p, hsa-miR-6880-3p
